ZNF18 (zinc finger protein 18) (part 2 of 2)
Homo sapiens, TFLink, small- and large-scale evidence

Targets, continued:
NCOA3 NCOA4 NCOA5 NCOA6 NCOA7 NCOR1 NCOR2 NDC80 NDE1 NDFIP2 NDOR1 NDRG4 NDST4 NDUFA13 NDUFA7 NDUFAF1 NDUFAF2 NDUFAF3 NDUFAF5 NDUFB1 NDUFB10 NDUFB2 NDUFB3 NDUFB4 NDUFB6
NDUFB7 NDUFB9 NDUFC1 NDUFC2 NDUFC2-KCTD14 NDUFS2 NDUFS3 NDUFS4 NDUFS7 NDUFS8 NDUFV1 NDUFV2 NECAP1 NEDD4 NEDD4L NEDD9 NEIL3 NEK2 NEK3 NEK4 NEK8 NEK9 NELFB NEMP1 NES
NEURL3 NF1 NF2 NFAT5 NFATC2 NFATC3 NFE2L1 NFE2L2 NFIB NFIX NFKB1 NFKBIA NFKBIE NFKBIL1 NFKBIZ NFS1 NFU1 NFXL1 NFYB NFYC NGLY1 NHEJ1 NHLRC3 NHSL1 NID1
NIN NIP7 NIPA1 NIPA2 NIPBL NIPSNAP2 NKIRAS1 NKTR NLE1 NLGN1 NLGN2 NME1 NME2 NME6 NMI NMNAT1 NMRAL1 NMT1 NMUR1 NOA1 NOB1 NOC3L NOC4L NOL11 NOL12
NOL4 NOL6 NOL7 NOL9 NOM1 NONO NOP10 NOP14 NOP16 NOP56 NOP58 NOSIP NOTCH1 NOTCH2NLA NOTUM NOVA1 NOX5 NOXA1 NOXO1 NPAS3 NPAT NPEPPS NPHP4 NPL NPLOC4
NPM1 NPR1 NPRL3 NQO1 NQO2 NR1H2 NR2C2 NR2E1 NR2F1 NR2F2 NR3C1 NR3C2 NR4A2 NRARP NRBP1 NRDC NRDE2 NRF1 NRG4 NRM NRP1 NSA2 NSD2 NSD3 NSFL1C
NSL1 NSMAF NSMCE1 NSMCE2 NSMCE3 NSMCE4A NSRP1 NSUN2 NSUN3 NSUN5 NT5C NT5C3A NT5M NTNG2 NTRK2 NUB1 NUCB2 NUCLEOLIN NUDC NUDCD1 NUDCD3 NUDT1 NUDT15 NUDT17 NUDT19
NUDT2 NUDT4 NUDT4B NUDT5 NUDT9 NUF2 NUFIP1 NUMA1 NUMBL NUP107 NUP133 NUP188 NUP205 NUP210 NUP214 NUP37 NUP42 NUP50 NUP54 NUP85 NUTF2 NUTM1 NVL NXN NXT1
NYAP1 OARD1 OAZ1 OAZ3 OBI1 OBSL1 OCEL1 ODAD1 ODC1 ODR4 OGFOD3 OGT OLA1 OPA1 OPN4 ORAI3 OSBP2 OSBPL6 OSBPL8 OSCP1 OSER1 OSGEPL1 OSR2 OSTC OSTM1
OTUD3 OTUD4 OTUD7B OTULIN OXCT1 OXSM P2RX4 P2RX6 P3H2 P3H3 P4HA1 PA2G4 PAAT PABPC1 PACC1 PACSIN2 PAFAH1B2 PAFAH1B3 PAFAH2 PAIP1 PAK1IP1 PALB2 PALM PALM2AKAP2 PAM
PAN2 PANO1 PANX1 PAPSS2 PARD3B PARD6B PARK7 PARL PARN PARP1 PARP12 PARP2 PARP3 PARPBP PARVB PATL1 PATZ1 PAX6 PAX8 PAXBP1 PAXIP1 PAXX PBK PBLD PBRM1
PBX1 PBX3 PCBD2 PCBP2 PCBP4 PCCA PCCB PCDH1 PCED1B PCGF3 PCGF5 PCGF6 PCID2 PCLAF PCM1 PCMTD1 PCNA PCNX4 PCOLCE PCOLCE2 PCSK6 PCSK7 PCTP PDAP1 PDCD10
PDCD2 PDCD2L PDCD6 PDCD6IP PDCL3 PDE12 PDE3B PDE4B PDE4D PDE5A PDE6D PDE7A PDE9A PDF PDGFB PDHB PDHX PDIA3 PDIA4 PDIA6 PDIK1L PDK2 PDLIM7 PDRG1 PDS5A
PDSS1 PDSS2 PDXDC1 PDXK PDZD11 PDZD8 PEBP1 PER1 PES1 PET117 PEX13 PEX3 PEX6 PFDN5 PFDN6 PFKFB3 PFKM PGAM5 PGAP4 PGBD2 PGBD3 PGF PHACTR4 PHAX PHC2
PHF10 PHF12 PHF19 PHF2 PHF20 PHF21A PHF3 PHF6 PHF7 PHF8 PHIP PHLDA1 PHLDB1 PHOSPHO2 PHRF1 PHYKPL PIAS1 PIAS3 PIAS4 PIDD1 PIERCE1 PIEZO1 PIF1 PIGB PIGBOS1
PIGC PIGG PIGL PIGO PIGP PIGS PIGU PIGW PIH1D1 PIK3AP1 PIK3C3 PIK3CB PIK3CD PIK3R1 PIK3R5 PIKFYVE PIM1 PIM2 PIP5K1A PIPOX PISD PITHD1 PITPNA PITX1 PIWIL4
PJA1 PJVK PKD2L2 PKIG PKM PKN3 PLA2G4B PLA2G6 PLAA PLAGL2 PLCB4 PLCD3 PLCG1 PLCH1 PLCXD1 PLD1 PLEKHA3 PLEKHG2 PLEKHG4 PLEKHG5 PLEKHJ1 PLEKHM3 PLGRKT PLK1 PLK2
PLK4 PLOD1 PLPBP PLPP7 PLSCR2 PLXDC1 PLXNB1 PLXNB3 PMAIP1 PMEL PMEPA1 PML PMM2 PMPCB PMS2 PNISR PNKD PNLIPRP1 PNMA8A PNMT PNN PNP PNPLA8 PNRC1 POC1B
POC1B-GALNT4 PODNL1 POFUT3 POGK POLA2 POLB POLD1 POLD3 POLDIP2 POLDIP3 POLE POLE2 POLE4 POLG POLH POLK POLR1C POLR2A POLR2B POLR2C POLR2D POLR2E POLR2H POLR2I POLR2J
POLR2J3 POLR2M POLR3A POLR3B POLR3C POLR3D POLR3E POLR3F POLR3G POM121C POMK POMT1 PON2 POP4 POR POT1 PPA1 PPARD PPCDC PPCS PPDPF PPFIA3 PPFIBP2 PPHLN1 PPID
PPIF PPIG PPIH PPIL4 PPIL6 PPIP5K2 PPM1A PPM1D PPM1F PPM1H PPM1L PPM1N PPOX PPP1CC PPP1R10 PPP1R12B PPP1R12C PPP1R15A PPP1R15B PPP1R37 PPP1R3B PPP1R3E PPP1R3F PPP1R8 PPP2CB
PPP2R2A PPP2R3B PPP2R5B PPP2R5C PPP3CA PPP3CC PPP4R3A PPP4R3B PPP6R1 PPP6R2 PPP6R3 PPRC1 PPT2 PRAME PRCC PRDM4 PRDM6 PRDM8 PRDX1 PRDX2 PRDX3 PRELID2 PRELID3A PREX1 PREX2
PRH1 PRICKLE1 PRICKLE4 PRIM2 PRKAA1 PRKAB1 PRKAB2 PRKAR1B PRKCE PRKCSH PRKCZ PRKDC PRKG1 PRKRA PRKRIP1 PRM3 PRMT9 PROCR PROKR1 PROSER1 PROSER2 PRPF18 PRPF3 PRPF31 PRPF39
PRPF40A PRPF40B PRPF6 PRPSAP1 PRR11 PRR14 PRR18 PRR3 PRR4 PRR5 PRR7 PRRG2 PRRT1 PRTFDC1 PSCA PSD4 PSEN1 PSG4 PSIP1 PSKH1 PSMA1 PSMA3 PSMA7 PSMB1 PSMB5
PSMB6 PSMB7 PSMC1 PSMC2 PSMC3 PSMC3IP PSMC6 PSMD1 PSMD10 PSMD11 PSMD12 PSMD13 PSMD14 PSMD3 PSMD5 PSMD6 PSMD7 PSMD8 PSMD9 PSME3 PSME4 PSMF1 PSMG2 PSMG3 PSMG4
PSPH PSTK PSTPIP2 PTCD1 PTCH1 PTDSS1 PTDSS2 PTEN PTGES PTGES3 PTGES3L PTGR1 PTGR3 PTK2 PTK2B PTK6 PTK7 PTMA PTMS PTP4A1 PTP4A2 PTPA PTPMT1 PTPN1 PTPN11
PTPN21 PTPN23 PTPN4 PTPN7 PTPN9 PTPRA PTPRK PTPRS PTPRZ1 PTRHD1 PUDP PUF60 PUM1 PUM2 PURA PURG PUS10 PUSL1 PVRIG PWP1 PWWP3A PXMP2 PXT1 PXYLP1 PYGO2
PYROXD1 PYURF QPCTL QRICH1 QSER1 QSOX1 R3HCC1L R3HDM2 RAB11A RAB11FIP1 RAB11FIP3 RAB14 RAB18 RAB1A RAB26 RAB27A RAB2A RAB2B RAB30 RAB35 RAB37 RAB38 RAB3IL1 RAB4A RAB5A
RAB5B RAB7A RAB8A RABEP1 RABEPK RABGAP1L RABGEF1 RABGGTA RABGGTB RABL6 RAC3 RACK1 RAD17 RAD18 RAD23B RAD50 RAD51 RAD51B RAD51C RAD52 RAD9A RAD9B RAE1 RAG1 RAI1
RAI14 RALA RAMAC RAN RANBP1 RANBP2 RANBP9 RAP1B RAP1GAP2 RAP1GDS1 RAP2B RAP2C RAPGEF5 RAPGEF6 RAPGEFL1 RASAL1 RASGRP1 RASGRP2 RASGRP3 RASIP1 RASSF4 RASSF7 RB1 RBBP4 RBBP5
RBBP6 RBFOX2 RBL1 RBM12B RBM14 RBM17 RBM25 RBM26 RBM27 RBM28 RBM34 RBM39 RBM41 RBM42 RBM45 RBM47 RBM4B RBM5 RBM6 RBM7 RBM8A RBMX RBPJ RBSN RC3H1
RC3H2 RCBTB2 RCC1 RCCD1 RCN1 RCOR1 RCOR3 RDH10 RDH14 RDX REDIC1 REEP3 REL REPIN1 REPS1 RERE RERG RESF1 RETREG2 RETREG3 RETSAT REV1 REX1BD REXO1 REXO2
REXO4 RFC2 RFC3 RFC5 RFFL RFK RFPL2 RFT1 RFTN1 RFWD3 RFX1 RFX2 RFX3 RGL2 RGMB RGS10 RGS16 RGS5 RGS7 RHBDD1 RHBDD2 RHEB RHNO1 RHOA RHOBTB3
RHOC RHOF RHOJ RHOQ RHOT2 RIBC1 RICTOR RIF1 RIMKLB RIMOC1 RIN3 RINT1 RIOK1 RIOX1 RIOX2 RIPK2 RIPPLY2 RITA1 RLF RLIG1 RMDN2 RMDN3 RMND1 RMP64 RNASE4
RNASEH1 RNASEH2A RNASEH2B RNASEH2C RND1 RNF10 RNF103 RNF111 RNF113A RNF115 RNF121 RNF123 RNF130 RNF138 RNF14 RNF145 RNF146 RNF149 RNF150 RNF157 RNF166 RNF167 RNF169 RNF185 RNF187
RNF19A RNF2 RNF20 RNF207 RNF214 RNF215 RNF216 RNF217 RNF220 RNF24 RNF32 RNF4 RNF43 RNF44 RNFT1 RNH1 RNPEP RNPS1 ROCK2 ROMO1 RP9 RPA1 RPA3 RPAP1 RPL10
RPL10A RPL12 RPL13 RPL13A RPL14 RPL15 RPL17 RPL17-C18orf32 RPL18A RPL21 RPL22 RPL22L1 RPL23A RPL27 RPL27A RPL3 RPL31 RPL32 RPL35A RPL36 RPL36A RPL36A-HNRNPH2 RPL36AL RPL37 RPL37A
RPL38 RPL39L RPL3L RPL41 RPL5 RPL6 RPL7 RPL7A RPL8 RPL9 RPLP0 RPLP1 RPN1 RPP38 RPRD1A RPRD2 RPS11 RPS13 RPS14 RPS15 RPS15A RPS18 RPS19 RPS19BP1 RPS2
RPS20 RPS24 RPS26 RPS27 RPS28 RPS29 RPS3 RPS3A RPS4X RPS5 RPS6 RPS6KB1 RPS6KB2 RPS6KC1 RPS7 RPS8 RPS9 RPSA RPTOR RPUSD2 RRAGD RRM2 RRM2B RRP1 RRP15
RRP1B RRP8 RRP9 RRS1 RSAD1 RSBN1 RSBN1L RSPH3 RSRC1 RSRC2 RSRP1 RTEL1 RTF1 RTKN RTL10 RTL8A RTN4R RTTN RUBCN RUFY2 RUNX1 RUNX3 RUSC1 RUSC2 RUSF1
RUVBL1 RWDD1 RWDD2B RWDD3 S100A10 S100A11 S100A2 SAAL1 SAC3D1 SACK1D SAE1 SAMD10 SAMD11 SAMD13 SAMD14 SAMD4B SAMD9 SAP130 SAP18 SAR1A SAR1B SARS2 SART3 SASH1 SAT1
SAT2 SATB1 SATB2 SBDS SBNO1 SCAF11 SCAF4 SCAMP5 SCAND3 SCARB1 SCG5 SCHIP1 SCIMP SCLT1 SCLY SCML2 SCNM1 SCO1 SCOC SCP2 SCRN2 SCUBE1 SDAD1 SDC2 SDC4
SDCBP SDCCAG8 SDE2 SDF2 SDF4 SDHAF1 SDHAF2 SDHAF3 SDHAF4 SDHC SDHD SDK2 SDSL SEC11A SEC13 SEC14L1 SEC22B SEC22C SEC23A SEC23IP SEC31A SEC61A1 SEC61G SEC62 SECISBP2
SECISBP2L SEH1L SELENBP1 SELENOH SELENOI SELENOM SEM1 SEMA3C SEMA3F SEMA4F SEMA5B SEMA6A SEMA6D SENP5 SENP6 SEPSECS SEPTIN2 SEPTIN7 SEPTIN9 SERAC1 SERINC3 SERINC5 SERP1 SERPINB9 SERPINI1
SERTAD1 SERTAD2 SERTAD4 SESN1 SESN2 SET SETD2 SETD5 SETDB1 SETDB2 SETMAR SETX SF1 SF3A1 SF3A2 SF3A3 SF3B2 SF3B3 SF3B6 SFPQ SFSWAP SFT2D1 SGF29 SGK1 SGK3
SGPL1 SGPP1 SH2B1 SH2D3A SH2D6 SH3BGRL3 SH3BP4 SH3BP5 SH3KBP1 SH3YL1 SHANK2 SHARPIN SHBG SHC4 SHF SHLD1 SHLD2 SHOC2 SHPRH SHROOM1 SIAH1 SIGIRR SIK2 SIL1 SIMC1
SIRT1 SIRT3 SIRT4 SIRT5 SIX5 SKA2 SKA3 SKAP1 SKIC8 SKIDA1 SKP1 SKP2 SLAIN2 SLBP SLC11A2 SLC12A2 SLC12A8 SLC12A9 SLC15A1 SLC15A4 SLC16A11 SLC16A13 SLC16A3 SLC16A5 SLC16A6
SLC1A3 SLC1A5 SLC20A2 SLC22A16 SLC22A23 SLC22A5 SLC24A1 SLC25A11 SLC25A12 SLC25A23 SLC25A25 SLC25A28 SLC25A3 SLC25A33 SLC25A36 SLC25A37 SLC25A4 SLC25A40 SLC25A43 SLC25A45 SLC25A48 SLC25A51 SLC26A2 SLC27A2 SLC27A4
SLC27A6 SLC29A1 SLC29A2 SLC29A3 SLC2A1 SLC30A3 SLC30A5 SLC30A6 SLC30A9 SLC33A1 SLC35A1 SLC35A3 SLC35A4 SLC35B1 SLC35B3 SLC35D1 SLC35F2 SLC35F5 SLC35H1 SLC36A1 SLC36A4 SLC37A2 SLC37A3 SLC38A1 SLC38A10
SLC38A8 SLC39A11 SLC39A13 SLC39A3 SLC39A6 SLC39A9 SLC3A2 SLC40A1 SLC44A1 SLC44A3 SLC45A2 SLC46A1 SLC52A2 SLC5A6 SLC60A2 SLC66A1 SLC66A2 SLC67A1 SLC6A12 SLC6A6 SLC71A3P SLC75A1 SLC7A2 SLC7A5 SLC7A6
SLC7A7 SLC7A8 SLC9A1 SLC9B1 SLCO5A1 SLIT1 SLMAP SLTM SLX9 SMAD2 SMAD3 SMAD4 SMAD5 SMAD6 SMAD7 SMAP1 SMAP2 SMARCA4 SMARCAD1 SMARCAL1 SMARCB1 SMARCC1 SMARCD2 SMARCD3 SMARCE1
SMC1A SMC2 SMC4 SMC5 SMCHD1 SMCO4 SMCR8 SMG1 SMG5 SMG7 SMG8 SMG9 SMIM10 SMIM10L1 SMIM12 SMIM15 SMIM19 SMIM20 SMIM26 SMIM8 SMO SMPD2 SMPD4 SMPDL3B SMTN
SMU1 SMYD4 SNAP23 SNAP47 SNAPC4 SNAPC5 SNAPIN SNCA SND1 SNF8 SNIP1 SNRNP27 SNRNP40 SNRNP70 SNRPA1 SNRPB SNRPB2 SNRPC SNRPD1 SNRPD2 SNRPD3 SNRPE SNRPG SNTB2 SNU13
SNX1 SNX10 SNX13 SNX18 SNX19 SNX24 SNX25 SNX27 SNX3 SNX30 SNX33 SNX4 SNX5 SNX9 SOAT1 SOCS2 SOCS3 SOCS6 SOCS7 SOD1 SOD2 SORL1 SOX5 SOX6 SP1
SP100 SP140L SP3 SP4 SP8 SPACA5 SPACA6 SPAG6 SPAG7 SPART SPATA1 SPATA13 SPATA17 SPATA33 SPC25 SPCS2 SPDL1 SPEN SPG11 SPG21 SPG7 SPHK1 SPI1 SPIDR SPIN3
SPINDOC SPIRE1 SPIRE2 SPMIP6 SPNS1 SPOP SPOPL SPPL2A SPPL2B SPPL3 SPRED2 SPRY4 SPRYD4 SPRYD7 SPTBN1 SPTBN4 SQOR SQSTM1 SRBD1 SRCAP SRD5A1 SREK1IP1 SRFBP1 SRGAP3 SRI
SRP14 SRP19 SRP54 SRP68 SRP9 SRPRB SRRD SRRM2 SRRM5 SRRT SRSF1 SRSF10 SRSF11 SRSF12 SRSF2 SRSF6 SRSF9 SRXN1 SS18 SS18L1 SSB SSBP1 SSBP2 SSC5D SSNA1
SSU72 ST3GAL5 ST6GAL1 ST6GALNAC2 ST7 ST7L STAB1 STAG1 STAM2 STAP2 STARD10 STARD13 STARD3 STAT1 STAT6 STAU1 STAU2 STC2 STEAP1B STIM1 STING1 STK10 STK16 STK17B STK3
STK38L STMN1 STMN3 STMP1 STN1 STOML1 STOML2 STOX2 STPG2 STRA6 STT3A STT3B STUB1 STX10 STX16 STX16-NPEPL1 STX17 STX18 STX2 STX3 STX8 STXBP3 STYXL1 SUCLA2 SUDS3
SUGCT SUGP1 SUGT1 SULT6B1 SUMF1 SUMO3 SUN1 SUN2 SUPT16H SUPT20H SUPT3H SUPT5H SUPT6H SUPV3L1 SUSD1 SUV39H2 SVIL SWI5 SWSAP1 SYCP2L SYF2 SYK SYNGR2 SYNJ2 SYNPO2
SYNRG SYPL1 SYT14 SYTL1 SYVN1 SZRD1 TAB1 TAB2 TAB3 TACC2 TACC3 TACO1 TADA1 TADA3 TAF1 TAF12 TAF13 TAF15 TAF1A TAF1B TAF1C TAF1D TAF2 TAF4 TAF5
TAF6L TAF7 TAF8 TAF9 TAFAZZIN TAL1 TANGO6 TANK TAOK1 TAP2 TAPBP TARDBP TARS2 TAS1R1 TAS2R14 TASOR TATDN1 TATDN3 TAX1BP1 TAX1BP3 TBC1D10A TBC1D16 TBC1D19 TBC1D22A TBC1D24
TBC1D31 TBC1D5 TBC1D9B TBCB TBCC TBCD TBCEL TBL1X TBL1XR1 TBL2 TBL3 TBP TBPL1 TBX18 TBX21 TBX3 TBX6 TCAF1 TCAIM TCAP TCEA1 TCEA2 TCERG1 TCF25 TCF3
TCF4 TCF7 TCF7L1 TCHP TCIRG1 TCL1A TCP1 TCP11L2 TCTA TCTN1 TCTN3 TDRD7 TDRKH TEAD1 TECPR2 TECR TEFM TENM4 TENT2 TENT4A TENT4B TEP1 TERF1 TERF2 TES
TESK1 TEX14 TEX30 TEX9 TFAM TFAP2A TFAP4 TFB1M TFCP2 TFDP1 TFEB TFIP11 TFPT TFR2 TFRC TGFA TGFB3 TGFBR3 TGFBRAP1 TGS1 THADA THAP1 THAP10 THAP3 THAP4
THAP5 THBS1 THEM6 THOC1 THOC2 THOC7 THTPA THUMPD2 THUMPD3 TIAL1 TIAM1 TIAM2 TICAM1 TICAM2 TIGD1 TIGD6 TIMM10B TIMM13 TIMM17A TIMM22 TIMM29 TIMM44 TIMM50 TIMM8B TIMM9
TIMMDC1 TIPARP TIPIN TJAP1 TK2 TLCD1 TLCD3B TLDC2 TLE1 TLE3 TLE4 TLE5 TLE6 TLK1 TLK2 TLN2 TLNRD1 TLR1 TLR10 TLR6 TM6SF1 TM7SF3 TM9SF1 TM9SF3 TM9SF4
TMA16 TMBIM4 TMBIM6 TMC6 TMC7 TMC8 TMCC2 TMCO1 TMED1 TMED10 TMED4 TMED5 TMED7 TMEM100 TMEM101 TMEM116 TMEM126A TMEM126B TMEM128 TMEM129 TMEM131 TMEM134 TMEM138 TMEM147 TMEM164
TMEM165 TMEM167B TMEM168 TMEM17 TMEM177 TMEM179 TMEM179B TMEM18 TMEM184C TMEM186 TMEM190 TMEM203 TMEM208 TMEM209 TMEM216 TMEM218 TMEM222 TMEM230 TMEM231 TMEM234 TMEM237 TMEM242 TMEM247 TMEM248 TMEM252
TMEM256 TMEM256-PLSCR3 TMEM258 TMEM267 TMEM268 TMEM33 TMEM41A TMEM41B TMEM44 TMEM50A TMEM63B TMEM68 TMEM69 TMEM72 TMEM79 TMEM82 TMEM87B TMEM9B TMPO TMSB10 TMTC2 TMTC3 TMX4 TNFAIP2 TNFAIP3
TNFRSF10B TNFRSF8 TNFRSF9 TNFSF9 TNIP1 TNIP2 TNK2 TNPO1 TNPO3 TNRC18 TNRC6A TNS2 TOB1 TOE1 TOM1L2 TOMM20 TOMM22 TOMM5 TOMM6 TONSL TOP2B TOP3A TOP3B TOP6BL TOPORS
TOR1A TOR1AIP1 TOR4A TOX4 TP53 TP53BP1 TP53BP2 TP53I3 TP53INP1 TPD52L2 TPGS2 TPI1 TPM1 TPM3 TPM4 TPP1 TPR TPRA1 TPT1 TRA2B TRABD TRABD2B TRADD TRAF2 TRAF6
TRAF7 TRAJ7 TRAM1 TRAPPC1 TRAPPC10 TRAPPC12 TRAPPC2 TRAPPC2B TRAPPC3 TRAPPC4 TRAPPC5 TRAPPC6B TRAPPC8 TRDMT1 TREX2 TRIAP1 TRIB1 TRIB3 TRIM15 TRIM2 TRIM24 TRIM25 TRIM26 TRIM27 TRIM28
TRIM35 TRIM37 TRIM39 TRIM4 TRIM41 TRIM5 TRIM52 TRIM59 TRIM65 TRIM68 TRIM8 TRIO TRIP10 TRIP11 TRIP13 TRIR TRIT1 TRMO TRMT1 TRMT10A TRMT2A TRMT2B TRMT61B TRMU TRNAU1AP
TRPM4 TRPM7 TRUB2 TSACC TSC1 TSC22D1 TSC22D4 TSFM TSG101 TSHZ2 TSLIG1 TSLIG3B TSN TSNARE1 TSPAN10 TSPAN18 TSPAN3 TSPAN33 TSPAN9 TSPYL6 TSR2 TSSC4 TSSK3 TSSK6 TSTD2
TTC1 TTC12 TTC14 TTC17 TTC21B TTC28 TTC3 TTC32 TTC33 TTC39A TTC4 TTC5 TTF2 TTI2 TTLL1 TTLL12 TUBA1A TUBA1B TUBA1C TUBA4A TUBB4B TUBD1 TUBG1 TUBGCP2 TUBGCP3
TUBGCP5 TUBGCP6 TUFM TULP2 TULP3 TUT1 TUT7 TVP23B TWNK TWSG1 TXLNA TXLNB TXLNG TXN TXN2 TXNDC11 TXNDC12 TXNDC17 TXNIP TXNL1 TXNL4A TXNL4B TXNRD1 TXNRD2 TXNRD3
TYW2 TYW5 TZMP1 U2SURP UACA UBA5 UBAC1 UBAC2 UBALD2 UBAP2L UBB UBC UBE2B UBE2D2 UBE2D3 UBE2E1 UBE2G1 UBE2I UBE2J1 UBE2J2 UBE2L3 UBE2L5 UBE2Q1 UBE2QL1 UBE2V1
UBE2V2 UBE2Z UBE3A UBE3C UBE4A UBE4B UBIAD1 UBL4A UBL5 UBL7 UBLCP1 UBN1 UBN2 UBOX5 UBP1 UBQLN1 UBQLN2 UBR2 UBR3 UBR4 UBR5 UBR7 UBTF UBXN1 UBXN11
UCKL1 UCP2 UFL1 UFM1 UGCG UGDH UIMC1 ULBP1 ULK1 ULK3 UMAD1 UNC119 UNC45A UNC50 UNC5B UNK UPF1 UPF3A UPK3BL1 UQCC4 UQCC6 UQCRC1 UQCRC2 UQCRH UQCRQ
URGCP URGCP-MRPS24 USB1 USE1 USF2 USP1 USP14 USP22 USP3 USP30 USP33 USP34 USP36 USP37 USP39 USP4 USP40 USP42 USP45 USP46 USP47 USP48 USP49 USP54 USP8
USPL1 UTP11 UTP14A UTP15 UTP3 VAC14 VAMP2 VAMP3 VAMP4 VANGL1 VARS2 VCP VCPIP1 VDAC1 VDAC2 VDAC3 VEGFA VGLL3 VGLL4 VHL VIRMA VKORC1 VMA12 VMA21 VMA22
VPS13D VPS25 VPS26A VPS26C VPS28 VPS29 VPS33A VPS36 VPS37A VPS37C VPS39 VPS45 VPS4B VPS50 VPS51 VPS52 VPS54 VPS72 VPS9D1 VRK2 VRK3 VTA1 VTI1A VTI1B VWA8
WAC WAPL WARS1 WASHC2A WASHC2C WASHC5 WASL WBP2 WBP4 WDFY1 WDFY3 WDFY4 WDR11 WDR17 WDR18 WDR24 WDR25 WDR31 WDR33 WDR36 WDR45 WDR45B WDR46 WDR5 WDR53
WDR5B WDR62 WDR7 WDR70 WDR73 WDR74 WDR76 WDR77 WDR81 WDR83 WDR89 WDR90 WDSUB1 WDTC1 WHAMM WHR1 WNT1 WNT2B WNT5A WNT8A WRAP53 WRN WRNIP1 WSB1 WSCD1
WT1 WTAP WWP2 WWTR1 XKR6 XKR9 XPC XPO1 XPO4 XPO6 XPOT XRCC2 XRCC6 XRN1 XRN2 XRRA1 XTBD1 XXYLT1 XYLT1 YAE1 YAP1 YARS1 YARS2 YBX1 YDJC
YES1 YIF1A YIPF1 YIPF2 YIPF3 YIPF4 YIPF7 YJU2 YKT6 YLPM1 YME1L1 YPEL3 YPEL5 YRDC YTHDC1 YTHDC2 YTHDF2 YTHDF3 YWHAE YWHAZ ZAR1L ZBED11 ZBED5 ZBED6 ZBED8
ZBED8L ZBTB10 ZBTB12 ZBTB17 ZBTB18 ZBTB21 ZBTB26 ZBTB35 ZBTB37 ZBTB39 ZBTB4 ZBTB40 ZBTB43 ZBTB44 ZBTB45 ZBTB5 ZBTB6 ZBTB7A ZBTB9 ZC3H11A ZC3H12A ZC3H13 ZC3H14 ZC3H15 ZC3H4
ZC3H6 ZC3H7A ZC3H7B ZCCHC17 ZCCHC4 ZCCHC7 ZCCHC8 ZCRB1 ZCWPW1 ZCWPW2 ZDHHC17 ZDHHC3 ZDHHC4 ZDHHC6 ZDHHC7 ZEB2 ZER1 ZFAND1 ZFAND2A ZFAND5 ZFAND6 ZFAT ZFHX2 ZFHX3 ZFP14
ZFP30 ZFP36L1 ZFP41 ZFP62 ZFP64 ZFP69 ZFP82 ZFX ZFYVE1 ZFYVE16 ZFYVE9 ZGPAT ZHX1 ZHX1-C8orf76 ZKSCAN1 ZKSCAN2 ZKSCAN4 ZKSCAN8 ZMIZ1 ZMIZ2 ZMPSTE24 ZMYM4 ZMYM5 ZMYND12 ZMYND8
ZNF10 ZNF100 ZNF106 ZNF107 ZNF121 ZNF136 ZNF138 ZNF140 ZNF143 ZNF146 ZNF148 ZNF155 ZNF165 ZNF174 ZNF180 ZNF181 ZNF184 ZNF185 ZNF195 ZNF197 ZNF202 ZNF205 ZNF207 ZNF213 ZNF217
ZNF219 ZNF221 ZNF225 ZNF227 ZNF230 ZNF232 ZNF234 ZNF235 ZNF236 ZNF24 ZNF25 ZNF250 ZNF253 ZNF254 ZNF260 ZNF263 ZNF264 ZNF266 ZNF267 ZNF268 ZNF273 ZNF275 ZNF276 ZNF280D ZNF282
ZNF286A ZNF292 ZNF296 ZNF30 ZNF302 ZNF317 ZNF319 ZNF322 ZNF326 ZNF334 ZNF337 ZNF33B ZNF34 ZNF345 ZNF346 ZNF35 ZNF350 ZNF354B ZNF362 ZNF367 ZNF37A ZNF382 ZNF383 ZNF385A ZNF391
ZNF394 ZNF396 ZNF397 ZNF398 ZNF404 ZNF407 ZNF417 ZNF420 ZNF425 ZNF426 ZNF430 ZNF431 ZNF436 ZNF45 ZNF451 ZNF460 ZNF461 ZNF471 ZNF473 ZNF474 ZNF48 ZNF487 ZNF490 ZNF500 ZNF501
ZNF507 ZNF511 ZNF511-PRAP1 ZNF516 ZNF517 ZNF518A ZNF526 ZNF527 ZNF529 ZNF536 ZNF540 ZNF544 ZNF546 ZNF548 ZNF551 ZNF558 ZNF561 ZNF565 ZNF566 ZNF567 ZNF569 ZNF570 ZNF572 ZNF573 ZNF574
ZNF576 ZNF580 ZNF581 ZNF582 ZNF584 ZNF585B ZNF593 ZNF594 ZNF595 ZNF596 ZNF607 ZNF608 ZNF609 ZNF614 ZNF619 ZNF621 ZNF622 ZNF626 ZNF627 ZNF628 ZNF639 ZNF641 ZNF644 ZNF649 ZNF654
ZNF655 ZNF669 ZNF674 ZNF675 ZNF680 ZNF681 ZNF689 ZNF691 ZNF692 ZNF7 ZNF703 ZNF706 ZNF708 ZNF714 ZNF717 ZNF718 ZNF721 ZNF726 ZNF747 ZNF76 ZNF764 ZNF770 ZNF775 ZNF778 ZNF780A
ZNF783 ZNF785 ZNF786 ZNF790 ZNF791 ZNF792 ZNF793 ZNF813 ZNF814 ZNF821 ZNF827 ZNF829 ZNF843 ZNF846 ZNF85 ZNF850 ZNF852 ZNF862 ZNF875 ZNF891 ZNF91 ZNF92 ZNHIT6 ZRANB2 ZSCAN10
ZSCAN12 ZSCAN16 ZSCAN2 ZSCAN21 ZSCAN25 ZSCAN26 ZSCAN30 ZSCAN32 ZSWIM3 ZSWIM8 ZUP1 ZXDC ZYG11B ZYX ZZEF1 ZZZ3
